# PD228166

Organism: Homo sapiens
Source: Probes & Drugs

Targets (4):
- LMNA (lamin A/C): biochemical pActivity 8.46
- KDM4E (lysine demethylase 4E): biochemical pActivity 4.95
- ALDH1A1 (aldehyde dehydrogenase 1 family member A1): biochemical pActivity 4.65
- HPGD (15-hydroxyprostaglandin dehydrogenase): biochemical pActivity 4.65
